# Diamond-Blackfan anemia

Organism: Homo sapiens
Source: Rat Genome Database disease ontology annotations
Evidence codes: EXP inferred from experiment; IAGP association of genotype and phenotype; IDA direct assay; IEP expression pattern; ISS sequence or structural similarity

A pure red-cell aplasia that is characterized by anemia (low red blood cell counts) with decreased erythroid progenitors in the bone marrow and has material basis insufficient levels of red blood cells due to bone marrow dysfunction.

Genes annotated directly (25):
- GATA1 (GATA binding protein 1): IAGP from ClinVar PMID:11566888; IAGP from ClinVar PMID:11809723; IAGP from ClinVar PMID:16103636; 7 more
- RPS19 (ribosomal protein S19): EXP from CTD; IAGP from ClinVar; IAGP from ClinVar PMID:10590074; 20 more
- DYRK1B (dual specificity tyrosine phosphorylation regulated kinase 1B): IAGP from ClinVar PMID:28492532
- KLF1 (KLF transcription factor 1): IEP PMID:22965552
- ZNF699 (zinc finger protein 699): IAGP from ClinVar PMID:25741868
- RPL19 (ribosomal protein L19): IAGP from ClinVar; IAGP from ClinVar PMID:28492532
- RPS26 (ribosomal protein S26): IAGP from ClinVar; IAGP from ClinVar PMID:16199547; IAGP from ClinVar PMID:20116044; 1 more
- GH1 (growth hormone 1): treatment, IDA PMID:25492299
- RPS24 (ribosomal protein S24): IAGP from ClinVar; IAGP from ClinVar PMID:17186470; IAGP from ClinVar PMID:17576681; 4 more
- RPS10 (ribosomal protein S10): IAGP from ClinVar PMID:20159986; IAGP from ClinVar PMID:28492532
- RPSA (ribosomal protein SA): ISS from MouseDO
- RPL4 (ribosomal protein L4): IAGP from ClinVar
- RPL9 (ribosomal protein L9): IAGP from ClinVar PMID:17576681
- RPS20 (ribosomal protein S20): IAGP from ClinVar PMID:25741868
- RPL5 (ribosomal protein L5): IAGP from ClinVar PMID:17576681; IAGP from ClinVar PMID:19773262; IAGP from ClinVar PMID:28492532
- RPL31 (ribosomal protein L31): IAGP from ClinVar PMID:25042156
- RPS17 (ribosomal protein S17): EXP from CTD PMID:17647292; IAGP from ClinVar; IAGP from ClinVar PMID:25741868
- DIPK1A (divergent protein kinase domain 1A): IAGP from ClinVar PMID:28492532
- RPS7 (ribosomal protein S7): IAGP from ClinVar; IAGP from ClinVar PMID:26136524; IAGP from ClinVar PMID:28492532
- RPL11 (ribosomal protein L11): IAGP from ClinVar; IAGP from ClinVar PMID:16199547; IAGP from ClinVar PMID:17576681; 6 more
- RPL26 (ribosomal protein L26): IAGP from ClinVar PMID:17576681; IAGP from ClinVar PMID:25741868; IAGP from ClinVar PMID:28492532
- FLVCR1 (FLVCR choline and heme transporter 1): ISS from MouseDO
- RPS28 (ribosomal protein S28): IAGP from ClinVar
- ADA2 (adenosine deaminase 2): IAGP from ClinVar PMID:24552284; IAGP from ClinVar PMID:25741868
- ZNF780B (zinc finger protein 780B): IAGP from ClinVar PMID:28492532

Further genes annotated to more specific terms (13):
RPL35A RPL15 RPS15A RPL18 IKZF1 EPO PHLDB1 TSR2 HEATR3 RPL35 RPL27 RPS29 RPS27

Identifier: DOID:1339
Synonyms: Aase syndrome; BDS; Blackfan Diamond disease; Blackfan Diamond syndrome; chronic congenital agenerative anemia; chronic congenital aregenerative anemia
Parent terms: is a pure red-cell aplasia
Child terms with annotated genes: Diamond-Blackfan anemia 21 (1); Diamond-Blackfan anemia 7 (1); Diamond-Blackfan anemia 6 (1); Diamond-Blackfan anemia 17 (1); Diamond-Blackfan anemia 8 (1); Diamond-Blackfan anemia 12 (1); Diamond-Blackfan anemia 5 (1); Diamond-Blackfan anemia 9 (2); Diamond-Blackfan anemia 19 (1); Diamond-Blackfan anemia 3 (1); Diamond-Blackfan anemia 10 (1); Diamond-Blackfan anemia 13 (1); Diamond-Blackfan anemia 4 (1); Diamond-Blackfan anemia 20 (1); Diamond-Blackfan anemia 11 (1); Diamond-Blackfan anemia 16 (1); Diamond-Blackfan anemia 15 with mandibulofacial dysostosis (1); Diamond-Blackfan anemia 1 (1); Diamond-Blackfan anemia 18 (1); Diamond-Blackfan anemia 14 with mandibulofacial dysostosis (1); Diamond-Blackfan Anemia-Like (2)
